ketone body catabolic process
Xenopus laevis, Gene Ontology annotations

The chemical reactions and pathways resulting in the breakdown of ketone bodies, any one of the three substances: acetoacetate, D-3-hydroxybutyrate (beta-hydroxybutyrate) or acetone. Ketone bodies can be used as an energy source as an alternative to glucose. Utilization of ketone bodies in peripheral tissues involves conversion of acetoacetate to acetoacetyl-CoA, which is then converted to two molecules of acetyl-CoA.

Identifier: GO:0046952
Synonyms: ketolysis; ketone body breakdown; ketone body catabolism; ketone body degradation; utilization of ketone bodies
Parent terms: is a small molecule catabolic process; is a fatty acid derivative catabolic process
Aspect: biological process
Evidence codes: IEA electronic annotation; ISS sequence or structural similarity

Genes annotated directly (3):
- adhfe1.S (alcohol dehydrogenase, iron containing 1 S homeolog): acts upstream of or within, ISS
- oxct1.L (3-oxoacid CoA-transferase 1 L homeolog): acts upstream of or within, IEA
- oxct1.S (3-oxoacid CoA-transferase 1 S homeolog): acts upstream of or within, IEA
